Organism: Sus scrofa
Source: Gene Ontology annotations
Aspect: molecular function
Evidence codes: IBA biological aspect of ancestor; IEA electronic annotation

Genes annotated directly (1):
- SLC28A3 (solute carrier family 28 member 3): enables, IBA; IEA

GO term: purine-specific nucleoside:sodium symporter activity
Enables the transfer of a solute or solutes from one side of a membrane to the other according to the reaction: purine(out) + Na+(out) = nucleoside(in) + Na+(in).
Identifier: GO:0015390
Parent terms: is a solute:sodium symporter activity
